Colon SW-480 BTO:0000038 SW480 CRC65
Homo sapiens, Enrichr library ProteomicsDB 2020

Set type: proteins with high abundance in a cell line or tissue by mass spectrometry
Resource: https://www.proteomicsdb.org/

Genes (377):
ABHD6 ABI2 ACBD7 ADAT1 AFAP1L2 AHDC1 ALKBH3 ALKBH4 ALKBH7 ALS2 ANAPC13 ANKIB1 ANKRD16 ANKRD54 ANO1 ANP32B APBB2 APOBEC3F ARF4 ARG2 ARHGAP23 ARHGEF35 ASXL2 ATN1 ATOX1
ATP1B3 ATP6V1E1 ATP6V1F B3GALT6 BAP1 BBLN BCL2L15 BIRC2 BKGD BRMS1L BTD C14orf119 C1orf116 C2orf76 CADM4 CARD9 CASP2 CASZ1 CBFB CCDC82 CCDC97 CCND1 CD99L2 CDC25C CDC26
CDCP1 CDK8 CENATAC CEP112 CEP76 CEP78 CHCHD10 CHD6 CHPF CNN2 CNP CNPY4 COBL COX16 COX19 CRABP2 CRIPT CRK CTDSPL CTNNB1 CUEDC1 CWC25 CYBRD1 CYTH3 DCBLD2
DCLK1 DHX35 DLG1 DNAAF10 DOCK9 DVL3 DYNLRB1 EEPD1 EFNB1 EIF5A2 ENDOG EPC1 EPS8L2 ETV3 EXPH5 EXT2 FAAP100 FAIM FAM50A FANCA FBXL6 FBXO2 FCER1G FIRRM FKBP3
FOXJ2 FOXJ3 G3BP1 GABARAPL1 GATAD1 GLB1L2 GLOD4 GLRX5 GNG4 GOLGA1 GPC1 GPRC5C GPS2 GPSM2 GSS GYG1 GZF1 HABP4 HDAC8 HMGB1 HMGB2 HPGD HRAS HSPA12A HTATIP2
IFITM3 IFRD1 IFT172 IFT20 IFT46 IFT57 IFT81 IGFBP4 ING3 INO80C INO80E ITGB4 ITGB5 ITGB8 ITPKA KCTD9 KDM6A KIAA1191 KLC3 KLF5 KPNA3 KRT23 KRT5 L1CAM LARP6
LASP1 LBH LIN37 LIN54 LPCAT2 LYST LZTFL1 MACF1 MAFF MAML1 MANSC1 MAP7D2 MCAM MED10 MED13 MED19 MED21 MED9 METTL9 MGAT5 MICALL2 MMACHC MNT MPLKIP MPP7
MPZL2 MRPL16 MRPL33 MRPL4 MRPL42 MRPS24 MRPS25 MRPS33 MSI2 MSRB3 MT-ND6 MTCL2 MUL1 MYO1D NAB1 NAPG NAT14 NCAM1 NCOA6 NDEL1 NDUFA8 NEBL NEK3 NFAT5 NFU1
NUDT14 NUDT15 NUDT4 OBSL1 OLA1 ORC3 OSBPL3 OSBPL5 OSBPL6 OTUD5 OVCA2 OXR1 PABIR2 PAFAH1B2 PAK2 PALD1 PALS1 PAM PARD6B PATJ PCBD1 PDAP1 PDCD5 PDE4D PDLIM3
PDLIM4 PDZD11 PEX5 PHAF1 PHF21A PHLDB1 PHLDB2 PIAS1 PIBF1 PIN4 PJA1 PLEK2 PLP2 PLXNA2 PNPO POLI POLR1D POMP POP7 PPDPF PPFIBP1 PPME1 PPP1R2 PPP1R35 PRKAR1B
PSMA1 PSMC1 PSMC2 PTMS PTRH1 PTRHD1 PTS QPCT R3HCC1L RAB20 RAD23B RASSF7 RBM38 RBP1 RCN1 REEP4 RERE RHOB RMI2 RNASEH1 RNF181 RPA3 RPAP2 RPL36 RPS21
RPS27 RPS4X RSBN1L RTKN S100A2 SAC3D1 SACK1D SACK1G SAMD4A SAP30L SBDS SENP6 SFR1 SGPL1 SH2D3A SH2D4A SH3RF1 SHKBP1 SHROOM3 SIX5 SLC1A5 SLC23A2 SLC2A1 SLC2A3 SLC38A9
SLC5A3 SLC9A6 SMAD5 SMYD2 SORBS1 SORBS2 SOX9 SPA17 SPECC1L SPIRE1 SREBF2 STARD13 STAU1 STEAP1 STRA6 STXBP1 SUFU TAF10 TAF7 TAX1BP3 TEX2 TFPT TGFBR1 TGM2 TIMM13
TIMP2 TINAGL1 TJP1 TJP2 TM9SF4 TMEM123 TMSB10 TMT1B TNRC6C TNS4 TOM1L1 TOMM34 TP53 TPCN1 TRERF1 TRIM29 TRIM44 TRIM47 TSC22D1 TSEN34 TTC21B TTC9C TTL TUBB2A TUBB2B
TUSC2 TXNDC17 UBE2B UBL4A UBXN2A UBXN2B USP40 USP6NL VPS54 WDR54 WDR55 WIPF2 WLS WNT5A XPA YAP1 ZBTB2 ZER1 ZFAND2B ZFP62 ZKSCAN1 ZNF146 ZNF385A ZNF511 ZNF579
ZNF629 ZNF773
